GO term: collateral sprouting
Species: Mus musculus
Database: Gene Ontology annotations
Description: The process in which outgrowths develop from the shafts of existing axons.
Identifier: GO:0048668
Parent terms: is a developmental cell growth; is a developmental growth involved in morphogenesis; part of axonogenesis
Child terms with annotated genes: collateral sprouting in absence of injury (2)
Aspect: biological process
Evidence codes: IDA direct assay; IEA electronic annotation; IGI genetic interaction; IMP mutant phenotype; ISO sequence orthology

Genes annotated directly (14):
- Prkg1 (protein kinase, cGMP-dependent, type I): involved in, IMP PMID:17954614
- Tspan7 (tetraspanin 7): acts upstream of or within, IMP PMID:27328461
- Septin7 (septin 7): acts upstream of or within, IMP (occurs in cerebral cortex neuron) PMID:24113571; IMP (occurs in brain) PMID:24113571
- Spg21 (SPG21, maspardin): acts upstream of or within, IMP PMID:20661613; IMP PMID:26978163
- Nin (ninein): acts upstream of or within, IGI with Zeb2 (occurs in brain) PMID:25741725
- Nfix (nuclear factor I/X): acts upstream of or within, IMP PMID:30272140
- Zeb2 (zinc finger E-box binding homeobox 2): acts upstream of or within, IMP (occurs in brain) PMID:25741725
- Cd2ap (CD2-associated protein): acts upstream of or within, IMP PMID:27076424
- Igsf3 (immunoglobulin superfamily, member 3): acts upstream of or within, IMP PMID:27328461
- Bdnf (brain derived neurotrophic factor): involved in, IEA; ISO
- Npr2 (natriuretic peptide receptor 2): involved in, IMP PMID:17954614; IMP PMID:24431432; IMP PMID:25473838
- Efna5 (ephrin A5): involved in, IDA (occurs in retinal cell) PMID:19036963
- Dvl1 (dishevelled segment polarity protein 1): acts upstream of or within, IDA PMID:18716223
- Hdac6 (histone deacetylase 6): acts upstream of or within, IMP (occurs in cerebral cortex neuron) PMID:24113571

Further genes annotated to more specific terms (2):
App, Cobl
